b lymphocytopenia
Homo sapiens, Harmonizome dataset HPO Gene-Disease Associations

An abnormal decrease from the normal count of B cells. (Human Phenotype Ontology, HP_0010976)

Link: http://compbio.charite.de/hpoweb/showterm?id=HP:0010976
Set type: phenotype
Association: gene-phenotype associations by mapping disease genes to disease phenotypes
Measurement: association by data aggregation

Genes (8):
ICOS, NBN, GFI1, RAG1, IGHM, ADA, DCLRE1C, RAG2
